Phenotype: external male genitalia hypoplasia
Species: Mus musculus
Database: Mouse Genome Informatics, Mammalian Phenotype annotations of single-gene genotypes
Description: decrease in the number of normal cells in normal arrangement in the external male genitalia, typically resulting in decreased size
Identifier: MP:0009203
Synonyms: external male genital hypoplasia; external male organa genitalia hypoplasia; external masculine genital organ hypoplasia; hypoplastic external male genitalia; hypoplastic male external genitalia; organa genitalia masculina externa hypoplasia
Parent terms: is a small external male genitalia

Genes whose perturbation gives this phenotype (1):
- Wdr11 (WD repeat domain 11): Wdr11<Gt(Ayu21-KBW205)Imeg>/Wdr11<Gt(Ayu21-KBW205)Imeg> PMID:29263200
